Organism: Caenorhabditis elegans
Source: WormBase development annotations

Genes expressed at this stage: WBPaper00040986 (56):
- lsy-27 (Zinc finger protein lsy-27)
- lin-26 (Transcription factor lin-26)
- lin-39 (Homeobox protein lin-39)
- ama-1 (DNA-directed RNA polymerase II subunit RPB1)
- glp-1 (glp-1/Notch intracellular domain)
- nhr-23 (Nuclear hormone receptor family member nhr-23)
- ges-1 (Gut esterase 1)
- attf-4 (AT hook-containing protein attf-4)
- pha-4 (Defective pharyngeal development protein 4)
- pal-1 (Homeobox protein pal-1)
- egl-5 (Homeobox protein egl-5)
- alr-1 (Homeobox ARX homolog alr-1)
- swsn-7 (ARID domain-containing protein;SWI/SNF chromatin remodeling complex subunit swsn-7)
- tps-2 (Alpha,alpha-trehalose-phosphate synthase;Trehalose-6-phosphate phosphatase C-terminal domain-containing protein)
- unc-130 (Forkhead box protein unc-130)
- egl-27 (Egg-laying defective protein 27;GATA-type domain-containing protein)
- ceh-6 (Homeobox protein ceh-6)
- nhr-171 (Nuclear receptor domain-containing protein)
- cnd-1 (Neurogenic differentiation factor 1)
- nfyb-1 (Nuclear transcription factor Y subunit nfyb-1)
- elt-1 (GATA-type domain-containing protein;Transcription factor elt-1)
- rbm-26 (C3H1-type domain-containing protein;RRM domain-containing protein)
- ttx-3 (LIM/homeobox protein ttx-3)
- cdc-5L (Cell division cycle 5-like protein)
- myrf-2 (Myelin regulatory factor homolog 2, N-terminal)
- C50F7.5 (Basic proline-rich protein)
- madf-10 (MADF domain-containing protein)
- rad-54.L2 (Helicase ARIP4;Helicase ATP-binding domain-containing protein)
- fkh-4 (Forkhead box protein fkh-4)
- tbx-8 (T-box transcription factor tbx-8)
- die-1 (C2H2-type domain-containing protein)
- ceh-16 (Homeobox protein engrailed-like ceh-16)
- nhr-69 (Nuclear hormone receptor family member nhr-69)
- ceh-41 (Homeobox domain-containing protein)
- zip-8 (bZIP transcription factor 8)
- cep-1 (Transcription factor cep-1)
- nhr-68 (NR LBD domain-containing protein;Nuclear hormone receptor family member nhr-68)
- ceh-21 (Homeobox protein ceh-21)
- sup-37 (C2H2-type domain-containing protein)
- eor-1 (C2H2-type domain-containing protein;Zinc finger protein)
- nhr-25 (Nuclear hormone receptor family member nhr-25)
- dsl-1 (Delta-like protein dsl-1)
- R144.3 (C2H2-type domain-containing protein)
- mnm-2 (Zinc finger protein mnm-2)
- gadr-1 (pseudo)
- sdz-28 (BTB domain-containing protein)
- ceh-43 (Homeobox domain-containing protein;Homeobox protein ceh-43)
- F21D5.9 (C2H2-type domain-containing protein)
- mab-5 (Homeobox protein mab-5)
- nhr-49 (NR LBD domain-containing protein;Nuclear hormone receptor family member nhr-49)
- moe-3 (CCCH-type zinc finger protein moe-3)
- dhhc-10 (Palmitoyltransferase)
- pgp-3 (Multidrug resistance protein pgp-3)
- elt-6 (Transcription factor elt-6)
- C25D7.10 (TPT domain-containing protein)
- saeg-2 (Suppressor of activated egl-4 protein 2)

Life stage: 384 min post first-cleavage Ce
The time period encompassing the 384th minute post first cleavage at 20 Centigrade with respect to Sulston's lineage tree.
Identifier: WBls:0000495
Parent terms: is a occurrent; is a C. elegans life stage occurring during bean embryo; part of bean embryo Ce
